Chilblain lupus
Drosophila melanogaster, Alliance of Genome Resources disease annotations

A cutaneous form of systemic lupus erythermatosus that is characterized by painful nodular skin lesions precipitated by variation in temperatures, has material basis in autosomal dominant inheritance of mutation in the TREX1 gene.

Identifier: DOID:0060386
Synonyms: Chilblain lupus erythematosus
Parent terms: is a cutaneous lupus erythematosus
Evidence codes: IEA electronic annotation

Associated genes (2):
- CG3165 (uncharacterized protein): implicated via orthology, IEA based on TREX1 (Hsa)
- fal (falten): implicated via orthology, IEA based on SAMHD1 (Hsa)
